WAY-323698
Homo sapiens, Probes & Drugs

Targets (7):
- ABCG2 (ATP binding cassette subfamily G member 2 (JR blood group)): cellular pActivity 5.89
- ABCC1 (ATP binding cassette subfamily C member 1 (ABCC1 blood group)): cellular pActivity 5.01
- CYP1B1 (cytochrome P450 family 1 subfamily B member 1): biochemical pActivity 8.14
- XDH (xanthine dehydrogenase): biochemical pActivity 4.72
- CYP1A1 (cytochrome P450 family 1 subfamily A member 1): biochemical pActivity 7.51
- CYP1A2 (cytochrome P450 family 1 subfamily A member 2): biochemical pActivity 7.01
- ABCB1 (ATP binding cassette subfamily B member 1): cellular pActivity 4.71
